Organism: Homo sapiens
Source: Enrichr library Jensen TISSUES
Set type: genes or proteins expressed in a tissue or cell type
Resource: http://tissues.jensenlab.org/

Genes (16):
- CCT8 (chaperonin containing TCP1 subunit 8)
- COPG2IT1 (COPG2 imprinted transcript 1)
- CS (citrate synthase)
- HFM1 (helicase for meiosis 1)
- HSPA6 (heat shock protein family A (Hsp70) member 6)
- KAT2A (lysine acetyltransferase 2A)
- MARCHF5 (membrane associated ring-CH-type finger 5)
- MAZ (MYC associated zinc finger protein)
- MKS1 (MKS transition zone complex subunit 1)
- MX1 (MX dynamin like GTPase 1)
- MX2 (MX dynamin like GTPase 2)
- PRRX2 (paired related homeobox 2)
- REPIN1 (replication initiator 1)
- RRAGC (Ras related GTP binding C)
- RTP2 (receptor transporter protein 2)
- SDHAF3 (succinate dehydrogenase complex assembly factor 3)

Set: rtg2
